Gene list: NAD biosynthetic pathways
Species: Homo sapiens
Database: Harmonizome dataset WikiPathways Pathways 2024
Link: https://www.wikipathways.org/pathways/WP3645.html
Set type: pathway
Association: protein-pathway associations from curated pathways
Measurement: association by literature curation

Genes (22):
- NADSYN1 (NAD synthetase 1)
- PARP2 (poly(ADP-ribose) polymerase 2)
- ACMSD (aminocarboxymuconate semialdehyde decarboxylase)
- SIRT4 (sirtuin 4)
- QPRT (quinolinate phosphoribosyltransferase)
- CD38 (CD38 molecule)
- TNKS (tankyrase)
- NAMPT (nicotinamide phosphoribosyltransferase)
- SIRT2 (sirtuin 2)
- SIRT7 (sirtuin 7)
- NAPRT (nicotinate phosphoribosyltransferase)
- SIRT5 (sirtuin 5)
- SIRT1 (sirtuin 1)
- NMNAT1 (nicotinamide nucleotide adenylyltransferase 1)
- TNKS2 (tankyrase 2)
- BST1 (bone marrow stromal cell antigen 1)
- TDO2 (tryptophan 2,3-dioxygenase)
- SIRT3 (sirtuin 3)
- IDO1 (indoleamine 2,3-dioxygenase 1)
- SIRT6 (sirtuin 6)
- PARP1 (poly(ADP-ribose) polymerase 1)
- PARP4 (poly(ADP-ribose) polymerase family member 4)
